Gene set: CARBARYL CTD 00006737
Species: Homo sapiens
Database: Enrichr library DSigDB
Set type: genes related to a drug: targets, kinase assay hits, perturbation signatures and literature links
Resource: http://tanlab.ucdenver.edu/DSigDB/DSigDBv1.0/

Genes (25):
- ACHE (acetylcholinesterase (Yt blood group))
- AHR (aryl hydrocarbon receptor)
- AR (androgen receptor)
- CYP1A1 (cytochrome P450 family 1 subfamily A member 1)
- CYP1A2 (cytochrome P450 family 1 subfamily A member 2)
- CYP2B6 (cytochrome P450 family 2 subfamily B member 6)
- CYP2E1 (cytochrome P450 family 2 subfamily E member 1)
- CYP3A4 (cytochrome P450 family 3 subfamily A member 4)
- DDIT3 (DNA damage inducible transcript 3)
- ESR1 (estrogen receptor 1)
- ESR2 (estrogen receptor 2)
- FOS (Fos proto-oncogene, AP-1 transcription factor subunit)
- FSHB (follicle stimulating hormone subunit beta)
- GAA (alpha glucosidase)
- HSD17B10 (hydroxysteroid 17-beta dehydrogenase 10)
- HSPA5 (heat shock protein family A (Hsp70) member 5)
- KLK5 (kallikrein related peptidase 5)
- NEFH (neurofilament heavy chain)
- NFE2L2 (NFE2 like bZIP transcription factor 2)
- NR1I2 (nuclear receptor subfamily 1 group I member 2)
- PGR (progesterone receptor)
- STAR (steroidogenic acute regulatory protein)
- THRB (thyroid hormone receptor beta)
- TPO (thyroid peroxidase)
- VDR (vitamin D receptor)
